Gene class: Fucose metabolism
Species: Homo sapiens
Database: Human Protein Atlas

Genes (4):
- B3GLCT (beta 3-glucosyltransferase)
- HSD17B14 (hydroxysteroid 17-beta dehydrogenase 14)
- POFUT1 (protein O-fucosyltransferase 1)
- POFUT2 (protein O-fucosyltransferase 2)
